Organism: Homo sapiens
Source: ChEA3 tissue library, lung
Content: genes co-expressed with the factor in samples of this tissue

Co-expressed genes (300):
RP11-395M19.1, RP11-844G16.1, KCTD10P1, RP1-172N19.4, OR5B1P, AC010141.6, GS1-383H3.6, AP000648.3, HMGB3P30, CUL4AP1, RP11-93O17.1, OFD1P10Y, RPL23AP84, HMGN1P7, GPR148, OR7E31P, MTND2P16, DUX4L51, RNASE13, CICP17, OR5L1, ZNF680P1, RP11-10G15.4, MTND5P25, GLYATL1P4,
AC108938.3, HMGN1P35, COX8C, GRAMD4P2, UQCRHP3, CTD-2244C20.1, RP11-465I4.3, HTR3C, SLC6A6P1, AC019206.1, UNGP3, AC007386.3, DYNLL1P2, SERPINA12, WFDC12, PROS2P, MTND5P1, USP17L23, WFDC5, EIF4EP5, RPL23AP75, RP11-368N21.1, HMGB1P41, RP11-193H5.7, CARS1P2,
SNAPC5P1, CTC-470C15.1, AC006116.13, RP11-347C12.12, GUCY2D, ARR3, CTA-714B7.4, RP11-435P24.2, CTD-2651B20.2, ANGPTL7, H2BC2P, RP11-325E14.2, MRPS18CP4, TPM3P7, UQCRHP2, CRYBB3, MTND1P22, OLFM3, OR9Q1, CTA-253N17.1, RP11-203M5.6, OR7E109P, RP4-730K3.3, ENTHD1, ZNF723,
DEFB124, RP11-499O7.4, CCDC3, COL6A4P1, VWFP1, RP11-369K16.1, RIMKLBP2, HTR3D, CTC-505O3.1, PTMAP3, RPL21P3, AC007551.2, CTD-2345M20.2, CBLL2, SETP21, RP5-1100E15.4, RP11-345I18.4, C1GALT1P2, AC006116.27, RP11-301G21.1, RP11-666A1.7, TAAR9, OR11H5P, SMYD1, POTEB3,
ZFP64P1, OR11J2P, CLUHP4, MLECP1, DDX18P1, RP11-69H14.9, MTCO3P45, ENPP7P10, NDUFB9P3, RP11-54J7.2, AC231657.1, MTND4LP31, RP1-101G11.2, MTCO3P28, MTND3P24, GSTM2P1, MTND5P13, OR10B1P, ENPP7P9, CTB-50L17.2, OR7E18P, LOC100421166, AP000949.1, TCP10L2, RP1-72A23.1,
MS4A18, ANKRD31, RP11-360D2.1, RP11-266I3.9, SLC16A12, OFD1P5Y, LRRC3B, RP11-372K20.1, BPIFB5P, RP11-146F11.3, ST13P16, H2BC16P, OR4C3, NPY2R, OR1A1, MRPS21P6, IFIT6P, ACTG1P4, RP11-147B8.1, OR56A4, AF146191.1, H3P44, ZSWIM5P3, CRYZP2, ADAM5,
NDUFS5P6, MTND6P16, NKAIN2, PARP4P3, TNFSF18, GCNT1P4, OR10Q1, OR7E111P, RP11-227D13.2, SH3BGRL2, RP11-713C19.2, DADB-110M10.7, XXBAC-BPG32J3.19, RP11-120I21.3, PRR23B, GUCY2EP, ERC2, DRC11L, ELSPBP1, RP11-5P18.1, ZNF542P, GAS2L1P2, ELOBP1, CAP1P2, VN1R32P,
ABAT, ITPR1, ZC3H6, GCOM1, RP11-578C11.2, EFCAB13, TRAPPC2, PLA2G12B, NAT8, TIGD4, HMGB3P18, GRB14, TRIQK, RP11-404E12.1, AVPR1A, RPL23AP56, BIN2P2, OR13D3P, AC011043.2, AC011841.1, OR2L2, RP5-1055C14.6, RCC2P3, CTC-535M15.1, ACTL7B,
MPL, XX-CR54.1, RARRES2P4, DDX11L8, GNAZ, FREM3, RLN1, SLMAP, CDH20, EIF1P6, MTCYBP7, AC010522.1, AC015849.14, SCGB2A2, RP1-152L7.9, GOLGA8Q, NDUFAF4P3, AL356053.1, AC097711.1, MTURN, ZNF271P, RP11-550I15.1, MOB1B, TRIM80P, GUCY1B1,
H4C10P, AC108463.2, DNM3, MORC1, RP11-601H16.1, RP11-1378G18.1, RP13-213K19.1, RP11-472F14.4, MFAP3L, THRB, HSD3B2, MAP2, YWHAZP5, ITGB3, LEPR, RP11-632K20.7, AC006116.22, DLGAP1, CEP162, SBSPON, ERO1B, CNTLN, SRSF6, AKAP19, SCLT1,
GLYATL1, UBE2Q2P10, C1QTNF9, MOB1A, LL22NC03-22A12.9, CAVIN2, XK, WASF3, RYR2, ALG10B, GASK1A, PARP4P1, RP11-673D15.8, TAL1, ELOVL7, MTTP, MTRNR2L5, GAS2, GIPC3, RRM2P3, F13A1, OR7E36P, RP11-402J6.3, GLYATL1P1, RP11-421K23.1,
H1-6, STMP1, STAU2, CCDC175, WNK3, PVALB, OR4F13P, TLK1, OVOS2P, CDC14B, JAM3, VN1R110P, DAPP1, AC136612.1, CA5AP1, RP11-193H5.8, GUCY1A1, RP11-688H10.1, HTR2A, RP11-557J10.3, SLC18A2, CPNE5, CXCR2P1, P2RY12, EGF

Transcription factor: ZNF728 (zinc finger protein 728)
